Transcription factor: ZNF93 (zinc finger protein 93)
Species: Homo sapiens
Database: ChEA3 tissue library, osteoblast
Content: genes co-expressed with the factor in samples of this tissue

Co-expressed genes (300):
MRPL3, RNASEH1, RARS1, CHST6, FABP5, RABEPK, POLR1E, SLC35B1, NIFK, RBBP8, PDCL3, UBE2N, ZNRD2, KNOP1, HAUS2, HMOX2, PFDN1, CAMK4, SEC13, CYCS, BRI3BP, SNRPB2, HBS1L, PAK1IP1, PINX1,
MANF, ENOPH1, PSPH, CHCHD3, FAM111B, EIF2B3, CGAS, CCT6A, EIF3I, EIF2S1, MRPS35, UTP6, AGAP2, MCRIP1, ARPC4, BZW2, CDC123, BAZ1A, TRA2B, SEH1L, SLF1, EBNA1BP2, FABP5P7, FARSB, DDX49,
KIF21B, TIPIN, MRPL35, AIMP2, SRFBP1, MSRB1, PDSS1, GCAT, PUM3, MTRF1L, ZNF788P, CEP83, MAK16, MRPL30, WDR89, UTP14A, ZPR1, SSR2, NUDT15, R3HCC1, NR2C2AP, MRPL15, ALKBH3, DDX18, CDK2AP2,
PRELID3B, UCHL5, GPN3, RFC4, AMD1, CDC6, AATF, CCT8, KARS1, CHEK1, AMPH, IDH3A, RRP36, RPS28P7, STARD3NL, SLC25A33, FXN, CCDC138, RAB27A, BUD31, ZC3H15, MPDU1, CORO1C, NTMT1, TMA16,
NUTF2, CCT5, TCP1, FERRY3, NUP43, ZNF492, TADA2A, PSMG1, GLRX3, GTF2E2, FANCB, RP3-403A15.5, MRTO4, FH, GTPBP4, NOP58, RWDD2B, SEC61B, UTP15, RRP9, ZNF85, EIF4E, EEF2KMT, TOMM40, GSTCD,
RP3-461F17.3, MAPRE1, ABRACL, TSR1, SERBP1, NPM3, NOP10, SMIM12, PSMD14, ACOT7, CHLSN, ATP5PB, TRMT6, TAX1BP3, CLIC1, CCDC59, NEFM, ELP6, SUV39H2, FSAF1, CNRIP1, ZNF738, RAN, EIPR1, BCL11A,
IMP4, ADAMTS4, RBM3, TXNDC9, MLX, CHMP6, ZNF724, NPM1P9, ORC5, MEMO1, COQ3, POLA1, HSPA14, ZWILCH, LRCH1, RHOC, RRP15, PLGRKT, TRIP4, MLF1, CHCHD4, GGCT, PLEKHO1, MCM10, DDIAS,
POP7, HDDC2, C11orf98, C5orf34, RFXANK, PRDX6, PRADC1, DDX10, ZNF695, DYNLL1, COPS3, NABP2, ELP4, ZCCHC17, MRPS16, SEPHS1, LRRC40, RPF1, PLRG1, LRRC59, PSMA7, FRG1, PWP1, URM1, SRSF1,
ELOF1, MMS22L, NANS, TEX30, POLR3K, RRS1, UBE2L3, MRPL24, WDHD1, DNAJC9, RNASEH2B, TTI2, DNAAF10, RPL26L1, ZNF100, FUOM, GTF3C6, PPIL1, DCUN1D5, GNG5, ARMC6, HPDL, PSMC4, APOO, TMEM150C,
GLRX2, DPM2, HMBS, ARPC3, RAD51D, LENG1, HAT1, CIB1, ZNF257, VTA1, POLR3C, DOLPP1, RTRAF, ACAA2, TOMM22, AGMAT, SKA1, SGF29, RPL22L1, RPF2, MRPL9, GEMIN2, EIF3K, GNL2, CPNE2,
CYRIB, MED18, BUD13, DARS2, CCDC124, BOLA2, SDHB, POMP, TSSC4, NUFIP1, MRPS18A, BCL7A, NSL1, INO80C, NME1, RPP40, ANAPC15, SLC35D4, ADISSP, SRSF7, MRPL1, HSD17B10, TTF1, MTFP1, MECR,
PNO1, FBXO45, NME6, HAX1, NUP35, PSMD8, SFXN2, CLSPN, PSMD7, GTF2F2, CPSF3, NOP16, LCT, LYPLA1, DLAT, UTP11, CINP, ANXA6, TIMM50, PSMD4, PPAT, NAP1L4, GTPBP8, WDR12, TAGLN2
